Igf1r
Rattus norvegicus, miEAA, miRTarBase mature

microRNAs (2):
- rno-miR-378a-3p
- rno-miR-320-3p
